Panuveitis
Homo sapiens, Enrichr library Rare Diseases AutoRIF ARCHS4 Predictions

Set type: genes associated with a disease
Resource: https://amp.pharm.mssm.edu/geneshot/

Genes (200):
STAT5A, IRF5, TNFRSF1B, IL6R, FCGRT, PLEKHO1, IFI35, TRAF1, CD40, HLA-B, IL1RN, CYTH1, NCF2, MYO9B, IFNGR2, CYTH4, APOL3, IRF7, LRRC25, CASP5, PTPN6, TCIRG1, ARRB2, MMP19, MYO1F,
C3AR1, CTSZ, APOBR, PIK3R5, RASSF5, SQOR, CEBPB, HCK, LILRB4, TMEM127, TLR2, MYO1G, PARP12, HLA-A, ITGAX, PRKCD, PARP10, NFKB1, NFKBIE, LILRB3, GMIP, PIK3AP1, PPM1M, NCF1B, ELL,
FGR, PLAUR, MX2, CTSS, MAPKAPK2, GPR84, CD48, NLRC5, IFI30, SLAMF1, TOM1, AOAH, GPSM3, RHOG, ARAP1, NOD2, LGALS9, RELB, ADA2, CCR1, SLC43A2, WIPF1, RUNX3, C5AR1, AMPD3,
WAS, PSAP, SLC2A6, CYBA, HELZ2, SMAP2, TYROBP, OAS2, RPS6KA1, EHD1, PFKFB3, EMILIN2, STXBP2, ICAM1, ADAM8, ZC3H12A, IFIH1, TICAM1, MYD88, LAPTM5, MAN2B1, ADGRE5, PLEK, IRF1, LITAF,
GRN, SAMSN1, ISG20, MSC, SLAMF7, PLEKHO2, LCP1, LILRB1, SBNO2, OSCAR, SIGLEC1, CCR5, RNF19B, CORO1A, ARID5A, NFKB2, TYMP, HCLS1, PLCB2, LCP2, TNIP1, HLA-DRB1, TRIM25, LYN, OGFR,
SIGLEC9, LILRA6, PILRA, NCKAP1L, LSP1, MOB3C, ARHGAP27, CCRL2, CASP4, CD68, HLA-E, IRF9, ADGRE2, TNFRSF14, SH3BP1, AQP9, ARHGAP45, TAP1, UNC93B1, MGAT1, NCF1C, IL10RA, EFHD2, CLEC4E, TNFAIP2,
MPEG1, ADORA2A, SECTM1, VAV1, PIM3, ARHGAP30, SPI1, TNF, TBXAS1, CD274, SOCS1, STX11, AP5B1, PTAFR, STAT6, NPL, OASL, GPR132, SUSD6, DHX58, SOD2, SLC15A3, THEMIS2, NCF4, CD4,
VASP, SIRPA, ELF4, SOCS3, STK40, GBP2, TNFAIP8, NINJ1, RIN3, DOCK2, FMNL1, FERMT3, FCER1G, CD53, GRAMD1A, TLR8, ARHGAP4, IRAK2, BCL3, NCF1, PPP1R18, LILRB2, CSF2RB, PARP14, ACSL1
